# Ocular albinism type 1

Organism: Homo sapiens
Source: Enrichr library Rare Diseases AutoRIF Gene Lists
Set type: genes associated with a disease
Resource: https://amp.pharm.mssm.edu/geneshot/

Genes (37):
MITF, MLANA, HDAC4, POMC, PAX2, GPRASP1, LRMDA, DMD, GPNMB, HPS6, PIGA, ADRB2, PRSS1, STS, SLC45A2, SHROOM2, DCT, POLI, CD63, CHM, TYRP1, ZIC2, M6PR, RB1, LAMP1,
MYO5A, GPR143, TBL1X, SLC24A5, MREG, PMEL, FRMD7, RPE, GNAI3, TYR, OCA2, RAB27A
